Disease: developmental delay, dysmorphic facies, and brain anomalies
Species: Mus musculus
Database: Alliance of Genome Resources disease annotations
Description: An autosomal dominant intellectual developmental disorder characterized by global developmental delay with impaired intellectual development, speech delay, nonspecific dysmorphic facial features, hypotonia, and impaired overall growth with small head circumference that has material basis in heterozygous mutation in the U2AF2 gene on chromosome 19q13.
Identifier: DOID:0060933
Synonyms: DEVDFB; U2AF2-RELATED DISORDERS
Parent terms: is a autosomal dominant intellectual developmental disorder; is a Facies; is a Nervous System Malformations
Evidence codes: IEA electronic annotation

Associated genes (1):
- U2af2 (U2 small nuclear ribonucleoprotein auxiliary factor (U2AF) 2): implicated via orthology, IEA based on U2AF2 (Hsa), U2af50 (Dme)
